Relations of Homo sapiens ATP6V0E1 in curated interaction databases, through Pathway Commons

ATP6V0E1 interacts with ACP2 (IntAct/BioGRID) [PMID 28514442]; APOD (IntAct/BioGRID) [PMID 32296183]; ATP6AP1 (BioGRID) [PMID 33961781]; ATP6AP2 (BioGRID) [PMID 33961781]; ATP6V0A1 (IntAct/BioGRID) [PMID 28514442, 33961781]; ATP6V0A2 (IntAct/BioGRID) [PMID 28514442, 33961781]; ATP6V1E1 (HPRD) [PMID 12163484]; CCDC115 (IntAct/BioGRID) [PMID 28514442, 33961781]; CDIPT (IntAct/BioGRID) [PMID 32296183]; COL8A2 (BioGRID) [PMID 32296183]; CXCL16 (BioGRID) [PMID 32296183]; DDX39A (BioGRID) [PMID 32393512]; EMP1 (IntAct/BioGRID) [PMID 32296183]; GPR25 (IntAct/BioGRID) [PMID 32296183]; KIR2DL3 (IntAct/BioGRID) [PMID 32296183]; MAL2 (IntAct/BioGRID) [PMID 32296183]; MS4A13 (IntAct/BioGRID) [PMID 32296183]; MS4A4A (IntAct/BioGRID) [PMID 32296183]; NAT8 (IntAct/BioGRID) [PMID 32296183]; OPRM1 (IntAct/BioGRID) [PMID 32296183]; PIGG (IntAct/BioGRID) [PMID 28514442, 33961781]; PLN (IntAct/BioGRID) [PMID 32296183]; PTPRF (IntAct/BioGRID) [PMID 28514442, 33961781]; REEP5 (IntAct/BioGRID) [PMID 28514442, 33961781]; SLC7A2 (IntAct/BioGRID) [PMID 28514442, 33961781].
ATP6V0E1 interacts with SYT15 (IntAct/BioGRID) [PMID 32296183]; SYT15B (BioGRID) [PMID 32296183]; TMEM199 (IntAct/BioGRID) [PMID 28514442, 33961781]; TMEM218 (IntAct/BioGRID) [PMID 32296183]; TMEM254 (IntAct/BioGRID) [PMID 32296183]; VMA21 (IntAct/BioGRID) [PMID 28514442, 33961781]; YIPF6 (IntAct/BioGRID) [PMID 32296183].